Organism: Drosophila melanogaster
Source: FlyBase gene groups

Members (3):
- loh (lonely heart)
- nolo (no long nerve cord)
- Ppn (Papilin)

Gene group: Adamts like (ADAMTSL)
Identifier: FBgg0001536
